# BIOCARTA_ACETAMINOPHEN_PATHWAY

Organism: Mus musculus
Source: MSigDB 2026.2.Mm, BioCarta pathways

Mechanism of Acetaminophen Activity and Toxicity

Members (6):
- Cyp2e1 (cytochrome P450, family 2, subfamily e, polypeptide 1)
- Cyp1a2 (cytochrome P450, family 1, subfamily a, polypeptide 2)
- Ptgs2 (prostaglandin-endoperoxide synthase 2)
- Cyp3a11 (cytochrome P450, family 3, subfamily a, polypeptide 11)
- Ptgs1 (prostaglandin-endoperoxide synthase 1)
- Nr1i3 (nuclear receptor subfamily 1, group I, member 3)
